# Right leg fat-free mass 23113 raw

Organism: Homo sapiens
Source: Enrichr library UK Biobank GWAS v1
Set type: genes mapped to variants associated with a trait
Resource: https://www.ukbiobank.ac.uk/tag/gwas/

Genes (763):
TMEM160, SGCD, CDK8, SLC35D2, NFIC, DNAJB4, ILRUN, SCAND1, RASGRF1, ZCCHC4, AGBL4, APC, SRP9, LYPLAL1, CWC27, CAMK2N2, MRPS31, ALPK1, DMD, ACAN, HSD17B12, MARVELD3, XXYLT1, AK5, PTOV1,
AKAP9, NPR3, LINC02912, DDC, PGP, VGLL4, AIFM1, PCDH9, PTCH1, FGFRL1, SDIM1, ADAMTS19, DIRC3, COLGALT2, ACVR2B, BRINP3, TAFA5, ACSS2, NIPBL, SKP2, UBXN7, SF3A3, CTBP2, PLAG1, ADAM28,
NR2F1, SFMBT2, CHCHD7, EXOSC10, SPIDR, KIF1A, CEP95, PDE3A, RNF166, ABCC9, PAPPA2, SERPINE2, REEP2, DLEU7, IGF1R, AFF3, TUBG2, IGFBP3, SUFU, CDH20, NUP205, UNCX, PFKP, NAV3, LRATD2,
PIP4K2B, COL14A1, ARL15, ZNF800, RARB, SLF2, NCOR1, E2F7, SMAD7, HPCAL1, ZNF638, ANAPC10, PDE1A, GAPVD1, DAXX, DOT1L, KIF1B, MAGEE1, ERI1, CLXN, ANAPC1, NCOR2, PRKDC, DNA2, CDK6,
IL17RC, PEX2, CSHL1, MSTO1, PSMD2, SH3BGRL, EIF2AK3, CUL3, ANKRD6, ZFHX4, ZFAT, BICD2, ZIC3, DRAM1, ABHD17C, CCDC91, KRTAP4-16, DEFB136, RAC1, PTPN13, AUTS2, PCDH7, PABPC4L, KCNJ16, BMP2,
MCHR2, NTRK2, PKD1, ZFP64, EXOSC5, AXIN2, CABLES1, TLK1, CPEB4, CEP120, ETV6, TTC1, PCSK1, EPHB1, MLIP, VRK2, PABPN1, ADO, BMF, COX7C, MYO1H, SEC16B, MAP2K5, TSPAN4, DDIT4L,
MEF2C, ITM2A, SLIT3, SLCO1A2, RELN, GP2, ZNF512, GATB, GDNF, KCTD15, TENT5A, GPRC5B, COP1, TRIM73, RBM19, SMCHD1, PATJ, ADK, SLC44A4, BABAM2, CCDC39, PINX1, CCNE1, LYZL4, TMEM245,
LRP1B, LRRC9, ZBTB26, AKR1C1, IGF2, ADGRG6, MLXIP, ANKRD26, PSD4, SETD1B, AADAT, CCSER1, PBX4, TGFB2, SLC12A4, SSBP3, H2BC6, CADPS, NTAN1, AKAP6, CRTAC1, ZNF322, CCND3, AP3D1, KCNJ15,
ZNF341, HS6ST2, CAMK1G, STX1B, ARSJ, INS-IGF2, TLR4, RAB28, DUSP6, GCNT4, METTL21A, SBK2, EFCAB8, GIPR, GTF3A, DDAH1, TDRD1, REST, PRTFDC1, MACF1, DOCK9, YWHAQ, KANSL1, RASGEF1B, WNT4,
DNMT3A, FNDC3B, CHSY3, VIRMA, DAGLB, FGF16, RPS6KA5, HINT1, RIN3, L3MBTL3, FGF18, TRIM13, CRTC1, EDNRB, SNU13, KIT, FOXF1, SETBP1, AMIGO2, DTL, UBE3D, ADAMTS10, CREB5, FBXO27, TMEM161B,
CNIH4, PHC2, SSBP2, KLHL29, WNT7A, GOLGA3, PTBP2, TNRC6A, PDE3B, PLPP3, PARP12, CPNE4, METTL15, RRAS2, AP3B1, ARHGAP24, SLC25A16, PCBP1, TBX3, MTMR3, ESR1, KDM1A, PLEKHA1, ATAD2B, BPNT2,
NUP160, RHBDL2, PPM1B, IBSP, FTO, GRM4, KDM3B, LINGO2, ARHGEF26, DIPK2B, PPA2, ZRANB1, NUCKS1, KCNK17, CCND2, ANTXR1, PMFBP1, CCNB3, SPAG6, CITED2, ZBED6, SEL1L, MAP7D1, KIAA0087, GYPA,
EXD3, CAMKMT, PRKG2, TMEM18, MSRB3, RGP1, ECE1, CFAP299, SLC22A3, LOXL2, ACOXL, TRIB1, BANK1, RILPL2, DELEC1, IRS1, IPO9, TRIM39, MCPH1, KDM2A, SOCS2, AKAP13, SEMA3F, IGF2BP2, RAB18,
PPIF, PARD3B, SELENOP, PHC3, TRMT61A, NDRG3, EHBP1, ZC3H4, KCNQ1, CLPTM1, ZNF503, ZNF346, CIT, GOLM2, ISL1, FABP2, CNBD2, OTOL1, YTHDF3, BRWD3, CADPS2, DIS3L2, BDNF, USP11, RRH,
HNF4G, DLK1, ADCY4, PDZRN4, SLC7A1, RAB27B, ATAD5, MTMR11, COX6A1, DCST2, SMOC1, GRP, DOK7, GNAS, MC4R, TTBK2, GMDS, IL13RA1, LINC02875, PIEZO1, BHLHE22, PPARD, HECTD4, AMPD3, TRIM26,
NMUR2, PPP6R3, ULK4, ABCB7, MCL1, SPI1, RAPGEF6, CBLN4, NOX4, PAH, PSMB3, CCND1, LRFN2, LRRC53, SSC5D, PNPLA1, PJA1, MLLT10, SPRED1, PCDH17, KCNK3, ITCH, WASHC3, CRIM1, BSN,
SFMBT1, SLC6A4, CYSLTR1, IL27, PXMP4, LMO3, FRS2, INKA2, HLA-B, BMP6, HLA-DRB1, ZBTB24, MGA, ANKRD11, CHURC1-FNTB, MAFB, FBXO4, KLHL24, SPC25, PAPPA, TPM2, TEX10, BPTF, JAZF1, TRAF3,
ZDHHC15, RPN2, BMP8A, GRID1, ELAVL2, FH, PTP4A2, EPAS1, AKAP7, LMO1, GPHN, DLC1, ARHGAP15, P2RY10, TARS1, NTNG1, TSNARE1, GTF2I, MST1R, NSUN3, RTN4, DCAF8L2, FAF1, KCNE4, CPS1,
SBF2, ARID5B, HLA-C, PI4KB, PPL, TNKS, STXBP6, RPTOR, OR12D2, CRH, CCS, NREP, UPK3B, BRAP, NUP155, IGF2BP1, HUWE1, NFATC4, RNF32-DT, SMAD6, OLFM4, RBMS3, OTUD4, SORCS3, CDH11,
FGD5, GNGT1, TRIM27, SLC2A2, ZFHX3, HDAC9, EFNA5, GNPDA2, SLBP, STC2, DIDO1, CBX8, FLT3, CHFR, S100PBP, RAPGEFL1, ATRX, PPIL6, MSMP, POLG, FAIM2, H1-10, CUL1, CUX2, TAB1,
MAD1L1, BNC2, GPR61, GSDMC, NUDT6, KIAA1614, NF1, FOXO3, NUPR1, HLA-DQB1, OPRM1, SCN4A, ISCA1, TASOR, DGKH, TMEM204, FHIT, UNC79, ARHGAP26, NOA1, EZH2, FHIP1A, CGGBP1, AGAP1, KLRG1,
TSEN15, MEIOC, ANO1, PTGFR, MYT1L, SH2B3, KRTAP4-9, NAV1, BAIAP2, ARID4B, ADCY9, HMGA2, RTN4RL1, CELF4, CTNNAL1, TAOK2, C14orf39, BCL2, CACNA1D, MSRA, DIPK1A, KCNH2, ZSCAN9, TRPS1, HAPSTR1,
CACUL1, NEDD4, CLASP2, CADM2, MAP2K6, SPTBN2, PCDH18, PEMT, CAST, AOPEP, RPS6KA6, PRKD1, NFIL3, COPG1, WDR70, IGF2BP3, TFAP2B, NRXN3, FBXW7, ZBTB38, INSR, TCF7L2, PPP1R42, IRX1, KCNB2,
SLC39A13, CENPW, KLF7, STK39, BCL11B, SLC38A2, MLXIPL, HEXIM2, ITSN2, GIGYF2, MMP16, CTPS1, SART1, ODF2L, ILF3, CYP19A1, BOK, PRSS16, SPOCD1, POM121C, ZNF462, SPATA19, CDKN1B, ARHGEF19, C2CD4A,
PBDC1, TET2, KNTC1, BAZ1A, HOMEZ, ZEB2, EXOSC9, FUBP1, GHR, PRKCZ, PIP5K1B, GALR1, HIVEP3, ADCY6, SUCLA2, NR1I2, RAD51B, BORCS7, NEDD1, RALGAPA1, PLCXD3, TBC1D31, CDK2, CSF2, PIK3R1,
NFKBIA, R3HDM2, GDF5, TSPAN9, RANBP17, ENPP2, TP53, SLC39A11, SPRY4, SYTL4, GCKR, SLC22A2, DCUN1D4, GNA12, NEGR1, SPATA17, BCKDHB, SLC16A2, SETDB1, DAP3, DLG5, SOX3, EP400P1, PHF2, PDIA3,
GRIA1, UBE2Z, WNK1, C12orf42, SIX1, LIN28B, TBX22, FTCDNL1, PCBP2, ACSS1, VAMP5, CCDC66, ZSWIM6, GLCE, CAND2, POC5, CMIP, PRIM1, MED23, GPR26, SPATS2L, JADE2, KLHL25, COX7A2L, SCMH1,
GNAT2, CASK, ALKAL2, HS6ST3, SNX11, PITX1, LRFN5, ZNF143, SCGN, DEFB112, DACH2, CNNM2, PITPNM2, PHKA1, CHRDL1, TMEM263, CYTH1, MTOR, MARK3, HHIP, SLC12A2, PRKG1, SCD, MPPED2, CYBRD1,
ITIH3, PTPRJ, ZFYVE1, CBX1, FIP1L1, HVCN1, PTPN14, SPRY1, CCL28, LHX3, PDE2A, IRF2BPL, KANK1, TLCD3B, MVK, QKI, MED13L, ASXL3, MTHFD1, PCSK1N, RBPJ, CHIC1, DNM3, CXCR3, RBM26,
EFEMP1, DDR1, CIAO3, IER3, PUF60, GPR139, RALYL, YWHAB, FANCL, ID4, LMX1B, PLCL1, NOC3L, AHCY, CXXC5, PKHD1, TNRC6B, RNF144B, FAM110D, VEGFC, LTBP1, ARHGEF40, PARD3, SUPT3H, SOX5,
XRN2, PDXDC1, FGFR1, INTS7, LCORL, GINS1, CWH43, BANP, RNF169, HEY2, FNIP1, TIAM2, FBXW11
